GO term: intramolecular lyase activity
Species: Schizosaccharomyces pombe
Database: Gene Ontology annotations
Description: The catalysis of certain rearrangements of a molecule to break or form a ring.
Identifier: GO:0016872
Parent terms: is a isomerase activity
Aspect: molecular function
Evidence codes: TAS traceable author statement

Shown not to apply (1):
- aim18 (chalcone related protein): enables, TAS PMID:36739946
